Leukemogenesis
Homo sapiens, Harmonizome dataset DisGeNET Gene-Disease Associations

Link: https://www.disgenet.org/browser/0/1/0/C0598766
Set type: disease
Association: gene-disease associations curated from genetic association studies
Measurement: genetic association by data aggregation from genome-wide association and other genetic association studies

Genes (920):
ABCB1, ABCB6, ABCC11, ABCC8, ABCG2, ABI1, ABI2, ABL1, ABL2, ACKR3, ACTB, ACVR1, ADGRG1, ADRA1A, ADRA2B, AFDN, AFF1, AGFG1, AHI1, AHR, AICDA, AIF1L, AKR1C3, AKT1, AKT2,
ALK, AMD1, ANGPT1, ANGPT2, ANKRD28, ANLN, ANP32A, ANP32B, AP2A1, APAF1, APC, APOA4, APOA5, APP, AR, ARF3, ARHGAP20, ARHGAP24, ARHGEF2, ARHGEF7, ARID2, ARID5B, ARIH2, ARMH1, ARNT,
ASB2, ASH1L, ASRGL1, ASXL1, ASXL2, ATF7IP, ATG3, ATG7, ATM, ATMIN, ATN1, ATR, ATRAID, ATXN1, AXL, BAALC, BACH2, BASP1, BATF3, BAX, BBC3, BCL10, BCL11A, BCL11B, BCL2,
BCL2A1, BCL2L1, BCL2L10, BCL2L11, BCL2L2, BCL2L2-PABPN1, BCL3, BCL6, BCOR, BCR, BCS1L, BDNF, BECN1, BIN1, BIRC3, BLK, BMI1, BMP4, BRD4, BRINP1, BRIP1, BRS3, BTG1, BTK, BTLA,
BUB1, C10orf53, CA2, CALM1, CALM2, CALM3, CALR, CAPN2, CARD11, CARM1, CASP2, CASP3, CASP8AP2, CASZ1, CAV1, CBFA2T2, CBFA2T3, CBFB, CBL, CBLL2, CBS, CBX5, CBX7, CBX8, CCAR2,
CCL2, CCL20, CCL3, CCNA1, CCND1, CCNE1, CCNT1, CCR7, CCR8, CD19, CD244, CD34, CD38, CD40, CD44, CD6, CD69, CD79B, CD93, CD99, CDC20, CDCA3, CDCA7, CDH1, CDK1,
CDK2, CDK4, CDK6, CDK9, CDKN1A, CDKN1B, CDKN1C, CDKN2A, CDKN2B, CDKN2C, CDKN2D, CDX2, CDX4, CEBPA, CEBPZ, CELF1, CEP43, CFL1, CHAF1A, CHAF1B, CHD7, CHEK1, CHMP5, CHTOP, CIP2A,
CKS1B, CLIC5, CMA1, CNOT7, CNOT8, CNTN2, CNTNAP1, CNTRL, COMMD3-BMI1, COP1, CREB1, CREB3, CREBBP, CRLF2, CRTC2, CSF1R, CSF2, CSF3, CSF3R, CSHL1, CSN3, CT45A2, CTBP1, CTCF, CTLA4,
CTNNA1, CTNNB1, CTSG, CUL9, CX3CR1, CXCL12, CXCL8, CXCR2, CXCR4, CXCR5, CXCR6, CXXC5, CYLD, CYP17A1, CYP2D6, CYP3A4, DACH1, DACT1, DAP, DAPK1, DAZAP1, DCC, DCTN6, DDR1, DDX10,
DDX6, DEK, DLC1, DLEC1, DLX5, DNM2, DNMT1, DNMT3A, DNMT3B, DOK1, DOT1L, DRC9, DUSP6, DYNLL1, DYRK1A, E2F1, E2F7, EBF1, EBI3, EBNA1BP2, EBP, EDNRA, EEF1E1, EGFL7, EGFR,
EGR1, EIF2AK2, EIF4A2, EIF4E, EIF4G1, EIF5A, EIF6, ELANE, ELL, EP300, EPAS1, EPC1, EPHB2, EPHX1, EPO, EPOR, ERG, ERVW-1, ETS1, ETS2, ETV5, ETV6, ETV7, EVI5, EVPL,
EYA2, EZH2, F2R, F2RL3, FANCA, FANCB, FANCC, FANCD2, FAS, FAT3, FBXO11, FBXO25, FBXO7, FBXW7, FCGR2A, FCRL4, FCRL5, FER, FGF2, FGFR1, FGFR3, FHIT, FIP1L1, FLI1, FLII,
FLT3, FLT3LG, FMN2, FMNL1, FMR1, FOS, FOSB, FOXD4, FOXD4L3, FOXD4L4, FOXM1, FOXN1, FOXO1, FOXO3, FOXP1, FRK, FRZB, FTO, FUS, FXYD1, FZD6, G6PD, GAB2, GADD45A, GAL3ST1,
GATA1, GATA2, GATA3, GBA1, GCSAM, GDE1, GFI1, GKAP1, GLIS2, GNB2, GNL3, GORASP1, GPR34, GPR42, GPR84, GPT, GRB10, GSK3B, GSN, GSTA2, GSTM1, GSTP1, GSTT1, H2AX, HACE1,
HAX1, HBZ, HDAC1, HDAC2, HDAC6, HDAC9, HERPUD1, HES1, HEXIM1, HHEX, HIF1A, HIPK2, HLA-A, HLA-DPB1, HLA-E, HLF, HLX, HMGA1, HMGA2, HNF1A, HNRNPA1, HNRNPK, HOXA10, HOXA11, HOXA13,
HOXA5, HOXA7, HOXA9, HOXB3, HOXC11, HOXC13, HOXC5, HOXD11, HOXD13, HPRT1, HSD11B2, HSP90AA1, HSP90AB1, HSPG2, HTN1, IBTK, ID1, ID3, IDH1, IDH2, IFI27, IGF2, IGF2BP1, IGFBP2, IGH,
IGL, IKBKB, IKZF1, IKZF2, IL10, IL13, IL15, IL18, IL18R1, IL1A, IL1B, IL1RAPL1, IL1RN, IL2, IL21, IL22, IL2RA, IL2RG, IL3, IL37, IL3RA, IL4, IL6, IL7, IL7R,
IL9, ILK, INPP5D, IRF1, IRF4, IRF8, ISG20, ITGAL, ITGB2, ITGB3, ITK, JAG1, JAK1, JAK2, JAK3, JAM3, JMJD1C, JUN, JUNB, JUND, KAT5, KAT6A, KAT6B, KAT8, KCNH2,
KDM1A, KDM2A, KDM2B, KDM3B, KDM5B, KDM6A, KDM6B, KDR, KIT, KLF2, KLF4, KLRC1, KMT2A, KMT2B, KMT2C, KMT2D, KRABD2, KRAS, KRT7, KSR1, LAIR1, LAMTOR1, LANCL1, LCK, LEF1,
LEPR, LHX4, LIN28B, LMO1, LMO2, LOC102723407, LOC102724560, LOC102724971, LOC105379528, LONP1, LORICRIN, LOXL2, LPAR2, LPP, LPXN, LTB, LTB4R2, LYL1, MAD2L1, MAFB, MAFK, MAL, MALT1, MAML1, MAP2K1,
MAP2K7, MAP3K1, MAPK1, MAPK3, MARK2, MBD2, MCAT, MCL1, MCM3AP, MCTS1, MDM2, MECOM, MEF2B, MEF2C, MEF2D, MEIS1, MEIS2, MEN1, MERTK, MET, METTL14, MGMT, MICA, MIXL1, MLF1,
MLF2, MLLT1, MLLT10, MLLT11, MLLT3, MLLT6, MLST8, MLXIPL, MME, MN1, MNX1, MPO, MRC1, MRE11, MRPL28, MSH2, MSI2, MTA1, MTA3, MTBP, MTCP1, MTHFR, MTOR, MTSS1, MTTP,
MUL1, MVD, MXI1, MYB, MYC, MYCN, MYD88, MYH11, MYOD1, NANOGP8, NAT1, NAT2, NCAM1, NCKIPSD, NCOA2, NCOA3, NCOR1, NCOR2, NDN, NF1, NFATC1, NFE2L3, NFKB1, NFKB2, NFKBIE,
NGF, NKX2-3, NKX2-5, NME1, NOS1, NOS2, NOTCH1, NOTCH2, NOTCH3, NPM1, NPR2, NQO1, NR0B2, NR1I2, NR4A1, NR4A3, NRAS, NSD3, NTRK1, NUCLEOLIN, NUDC, NUP214, NUP98, NXT1, OGG1,
OLIG2, OPN1LW, OPN1SW, P2RX7, P2RY8, PAF1, PAFAH1B1, PAG1, PAK1, PATZ1, PAWR, PAX3, PAX5, PBX1, PBX3, PCBP4, PCDH10, PCLAF, PCNA, PCSK7, PDC, PDCD2, PDE4A, PDE4B, PDGFRA,
PDGFRB, PDLIM7, PEBP1, PHF1, PHF6, PIAS1, PICALM, PIK3CA, PIK3CB, PIK3CD, PIK3CG, PIK3R1, PIK3R2, PIM1, PIM2, PIMREG, PIN1, PIP4K2A, PIWIL1, PKM, PKNOX1, PLA1A, PLA2G7, PLA2R1, PLAAT4,
PLK1, PLSCR1, PMEL, PML, PMS2, PODXL, POLE3, POLM, POT1, POU5F1, PPM1K, PPP1R12C, PPP1R13B, PPP1R13L, PRAM1, PRC1, PRDM1, PRDM11, PRDM16, PRDM2, PRDM9, PRDX2, PRKAA1, PRKAA2, PRKAB1,
PRKCA, PRKCD, PRKN, PRMT1, PRMT5, PRPF40B, PRRX1, PSIP1, PSMB9, PSMD7, PSMD9, PTEN, PTK2B, PTP4A3, PTPA, PTPN1, PTPN11, PTPN2, PTPN6, PTPRC, PTPRJ, PTPRO, PTPRR, QRSL1, RAB1B,
RAB40B, RAB6B, RABEPK, RABGAP1L, RAC1, RAC2, RAD23B, RAE1, RAG1, RAG2, RAP1B, RAP2B, RARA, RARB, RARG, RASGRF1, RASGRF2, RASGRP1, RASGRP4, RB1, RBL2, RBM15, RBM38, RBPJ, RCBTB1,
REL, RELA, RERE, RERGL, RET, RFX7, RGCC, RHOA, RIPK1, RIPK3, RIT1, RMDN1, RMDN2, RMDN3, RNF20, RPL22, RPLP0, RPS14, RPS27L, RPSA, RTEL1, RUMY1, RUMY2, RUNX1, RUNX1T1,
RUNX2, RUNX3, RXRA, S100A1, S100A8, S100B, SALL1, SALL4, SBDS, SCLY, SELE, SELENOP, SEMA3A, SEPTIN5, SET, SETBP1, SETD2, SETD4, SETDB2, SF3B1, SFRP1, SH2B3, SH3BGRL, SH3BP4, SH3GL1,
SHQ1, SIAH2, SIN3A, SIRT1, SIRT3, SIRT4, SIX1, SKP2, SLC16A1, SLC2A4RG, SLC35A1, SLC52A2, SMAD3, SMAD4, SMAD5, SMARCA2, SMARCA4, SMARCAL1, SMARCB1, SMCHD1, SMPX, SMR3B, SMURF2, SNAP25, SNAP91,
SOAT1, SOCS2, SOCS3, SON, SOS1, SOX4, SPI1, SPIB, SPP1, SRC, SRI, SRPK1, SRRT, SRSF1, SRSF2, SSTR4, STAT3, STAT5A, STAT5B, STIL, STK11, STN1, STOML1, SUB1, SUCO,
SUZ12, SYBU, SYK, SYNCRIP, SYT1, SYTL1, TAF1, TAL1, TBC1D9, TBPL2, TCF12, TCF7, TCL1A, TCL1B, TELO2, TERT, TET1, TET2, TFAP2A, TFRC, THY1, TIAM1, TICAM2, TIMP1, TLX1,
TLX3, TMED7, TMED7-TICAM2, TMEM102, TNF, TNFAIP3, TNFRSF14, TNFRSF6B, TNFRSF8, TNFRSF9, TNFSF10, TNFSF13, TNFSF13B, TNR, TOP1, TP53, TP63, TP73, TPM3, TPMT, TPPP2, TRAF1, TRAM1, TREX1, TRIB1,
TRIB2, TRIB3, TRIM62, TRPS1, TSC22D1, TUBB4B, TWIST1, U2AF1, UBE2I, UBR1, UCHL1, UHMK1, ULK1, UNG, URGCP, UROD, USP22, UTY, VAV1, VAV3, VEGFA, VENTX, VPS33B, VPS51, WDR5,
WLS, WNK1, WNT16, WNT5A, WT1, WWC1, XCR1, XPO1, XRCC1, XRCC3, YAP1, YJU2, ZBTB16, ZEB1, ZFP36, ZFP36L1, ZMYND11, ZNF197, ZNRD2, ZNRF1
